Precancerous Lesions
Homo sapiens, Harmonizome dataset DisGeNET Gene-Phenotype Associations

Link: https://www.disgenet.org/browser/0/1/0/C0940937
Set type: phenotype
Association: gene-phenotype associations curated from genetic association studies
Measurement: genetic association by data aggregation from genome-wide association and other genetic association studies

Genes (255):
REG4, BANF1, PIK3CB, DMBT1, HSPA4, DMC1, IFNG, SEPTIN9, RNF19A, MMP14, RBL1, XPO5, LGR5, TET1, TERT, TINF2, EPB41L3, FHIT, MBL2, SPARCL1, FOXM1, GPC3, KDM6B, HPN, CD274,
CEACAM1, CDX1, COPS5, BCL10, COMMD3-BMI1, GKN1, PRDX1, DNMT1, TRIM33, TFF2, BCL2L1, POLDIP2, RUBCNL, RUNX3, KHDRBS1, MAVS, GRIN2A, PTEN, IL1B, PCDH10, GSTT1, LMX1A, PLOD3, PIWIL2, FOXP3,
MDM2, PCNA, RB1, CDKN1A, HSPG2, NT5E, TNRC6C, ESR1, CHRNA4, CDH1, TNF, MUC1, UBE2D1, TNFRSF10C, FOSL1, PDX1, MUL1, NOS1, EZH2, GLI1, PSCA, MVD, IL31RA, PIK3CG, DGKZ,
ITGA4, PSMD10, CIAPIN1, SMAD4, CSF3, NOS2, BAX, KCNH2, RARA, ALX4, MPO, POLB, STAT5B, PRRX1, MAL, HHLA2, AIMP2, TP73, CXCL8, HIC1, LRRC4, CTNNB1, CRK, CD82, HOXD10,
XRCC6, SND1, DNMT3B, BMI1, IFNGR1, TNFAIP6, GABPA, PTGS1, IL18, ATM, ECM1, TAFA4, FGFR4, CGAS, NQO1, RPL14, CD86, GSTM1, VIM, SF3B4, TP53, GNAS, MYCN, CDKN1B, PDPN,
VEGFA, IL1RN, BHLHE41, SFRP2, CXCL12, SLCO6A1, MAPK14, NR0B2, IFNAR1, PKM, KRT6A, ERBB2, PPIG, CCL7, VDR, VTCN1, BCL2, ODC1, TRIM21, POLR2G, REM1, PIK3CD, MLH1, NFKBIA, GPBAR1,
TERF2, TIMP1, BRAF, ICAM1, CEACAM5, STMN1, TGFB1, MRC1, CAT, STAT3, TBPL1, IL22, RYR2, IL10, CDKN2A, CCN2, ALDH2, TFPI2, TLR4, GJA1, TMC6, PARP1, EPCAM, GSTP1, OAS3,
PTGS2, PPP1R13L, NES, IGF2, SOX2, CSF1, L1CAM, DAPK1, RAB40B, PTK2, PECAM1, MMP7, SULF1, BRCA1, PDLIM5, EPHX1, IL3, PLCE1, PDCD4, TREX1, DENND2D, ANO1, LOX, PIK3CA, CALR,
CDX2, NFE2L2, MT-CO2, MDK, CIB1, GML, ELANE, CDC6, CD44, GTF2H4, SLC12A9, AICDA, ABO, MCM7, EGR1, HLA-DRB1, CLDN2, LGALS3, S100A8, RECK, MYC, CTTN, IL1A, FAS, MZF1,
EGFR, BAG3, MAPK1, CHEK2, AURKA, BLCAP, LEP, LTBP2, DNMT3A, CCND1, IL6, GAST, AHSA1, TP53BP2, DAG1, SLIT2, ITGB1, CYP1A1, GRAP2, RBM45, CCL18, APC, DUT, GSTK1, STAT5A,
DEFB1, MMP11, CXCL9, MMP9, KRAS
